lipid modification
Bos taurus, Gene Ontology annotations

The covalent alteration of one or more fatty acids in a lipid, resulting in a change in the properties of the lipid.

Identifier: GO:0030258
Parent terms: is a lipid metabolic process
Child terms with annotated genes: lipid hydroxylation (1); lipid oxidation (58); lipid phosphorylation (7); phospholipid dephosphorylation (43); lipid modification by small protein conjugation (1)
Aspect: biological process
Evidence codes: IBA biological aspect of ancestor

Genes annotated directly: involved in, IBA (4):
- LPCAT3 (lysophosphatidylcholine acyltransferase 3)
- MBOAT1 (membrane bound O-acyltransferase domain containing 1)
- MBOAT4 (membrane bound O-acyltransferase domain containing 4)
- MBOAT7 (membrane bound O-acyltransferase domain containing 7)

Further genes annotated to more specific terms (110):
A0A3Q1LS03, A0ABI0NQ98, ABCD2, ABCD3, ABCD4, ACAA2, ACAD10, ACADM, ACADS, ACADVL, ACAT1, ACOX1, ACOX2, ACOX3, ACOXL, ADH5, ADIPOQ, ALOX12, ALOX12B, ALOX12E, ALOX15, ALOX15B, ALOX5, ALOXE3, BPNT1,
BPNT2, C1QTNF9, C7H19orf67, CPT1A, CPT1B, CPT1C, CPT2, CRAT, CROT, CYP1A1, CYP4B1, CYP4V2, DECR1, DGKA, DGKD, DGKE, DGKG, DGKI, DGKQ, DGKZ, ECH1, ECHDC1, ECHDC2, ECHS1, ECI1,
EHHADH, ETFA, ETFB, FIG4, GCDH, HACL1, HACL2, HADH, HADHA, HADHB, HAO2, HSD17B10, HSD17B4, IMPA1, IMPA2, INPP1, INPP5A, INPP5B, INPP5D, INPP5E, INPP5F, INPP5J, INPP5K, INPPL1, LOC101905992,
LOC511425, LOC512869, LOC521746, MTLN, MTM1, MTMR1, MTMR2, MTMR3, MTMR4, MTMR6, MTMR7, MTMR8, MTMR9, OCRL, PHYH, PIP4P1, PIP4P2, PLPP1, PLPP2, PLPP3, PLPP4, PLPP5, PLPP6, PLPPR1, PLPPR2,
PLPPR4, PLPPR5, PPARD, PTEN, SACM1L, SCP2, SGPP2, SLC27A2, SYNJ1, SYNJ2
